ZNF526 human tf ARCHS4 coexpression
Homo sapiens, Enrichr library ARCHS4 TFs Coexp

Set type: genes whose expression correlates most with the named gene across public RNA-seq samples
Resource: http://amp.pharm.mssm.edu/archs4

Genes (299):
OR13I1P, CHRNA5, HCAR1, RP11-1016B18.1, POLR2J3, MYCBPAP, SPRED3, DUX4L7, RP1-76C18.1, STRN3, ACTG1P9, LPA, C19orf25, EIF1AD, AP5S1, NHP2P2, RP11-722G7.1, ZNF665, NUTM2D, TRIM73, ASB18, BLOC1S3, CTD-2542C24.14, EYA3, NBPF12,
PRSS40A, SPRYD4, DDX39A, RP11-252A24.2, INPP5B, IQCC, SPDYE2B, TMC7, CFAP92, FAM90A24, RPSAP33, ZNF527, DMAP1, MCF2L2, OR7D2, RP3-461F17.3, POTEE, MSH5, C2orf81, NUTM2A, ZNF544, TMEM156, ARL17B, FER1L5, F2RL3,
PAAF1, RPS6KA5, FBXO27, PKD1L2, ORC6, CABP4, RLIMP2, RP11-111M22.2, PDCD6IPP2, AP1S3, REXO1L6P, CHRNB4, GTF2IP7, MPP4, LYRM4, WDR62, AC063976.7, IAH1, NICN1, IL12A, ELOA3P, OLA1P3, STRC, PSMD9, AP006285.1,
KLHL33, ZNF684, CT47A12, RP11-460G11.2, HYKK, ZNF99, METTL2B, ELOA3DP, ZNF793, ZYG11A, YWHAQP5, PDE4C, RP11-386I23.1, CDKAL1, WDR97, SLX4, DNAJA1P3, RP11-61L23.2, C19orf44, RP11-153M7.3, AUNIP, EXOSC6, RNFT2, NEK5, CHST12,
POM121L6P, PPIAL4D, EIF2B3, ZNF556, TRAJ45, GOLGA8R, HYPK, C2CD3, TMEM53, DSPP, CNR2, OPA3, USP17L22, SNX29P2, IZUMO2, TRAJ47, HAUS8, AC004985.12, RP11-687F6.4, NOCT, ZNF382, LL0XNC01-116E7.4, CHEK2, NOL9, USP17L6P,
FAM90A12, TBC1D3I, AP4S1, QPCTL, LYPD5, SWSAP1, FFAR4, ZNF80, ZNF445, IBA57, ZNF891, SFXN2, PCDHB13, ABCB9, ELOA3BP, ZNF969P, NBPF2P, CTAGE6, NPIPB8, FBXW12, REXO1L8P, TVP23C, KCTD19, DFFA, CTD-2651B20.5,
TMEM120B, FAM228B, ZNF500, SPATA31A6, TMEM116, CENPC, NPM1P27, ZNF850, CEP89, GTF2IRD2, ANKRD54, WASHC2EP, DNM1P46, ZNF70, POLR1G, CENPBD1P, C2orf92, ACKR2, ZKSCAN3, HUNK, NCAPH2, FAM90A23, RP11-345J4.5, RDH13, POMT2,
DUX4L26, WTIP, ACTR3C, RP5-1000K24.2, ZNF813, USP17L20, C1orf56, ANKLE2, RP5-1198O20.5, SNX15, ZNF766, C12orf43, USHBP1, CH17-472G23.2, AC002310.10, ZNF774, FBXL18, ZNF814, RP11-286N22.8, NR1I3, TOR1AIP2, ADGRD2, DUX4L34, FOXI3, CTAGE9,
USP17L11, TMEM213, TRIM51BP, SLC25A45, RP11-214N16.2, ACOT11, CA5A, KIR3DX1, TRAJ28, MRPS17, SEC22C, SLIRP-OT1, SPDYE6, NOTO, SSTR2, MPLKIP, NUTM2HP, LA16C-431H6.6, CARM1LP, GOLGA8DP, AP006285.2, ALG14, FAM106A, PTCD1, HRNR,
TRAJ27, OLA1P2, C1orf141, METTL21A, TP53TG3, SPDYE5, USP17L7, GVQW1, ZNF101, NPFFR1, CYP21A2, NBPF9, C1orf167, MIS12, REXO1L1P, APOOL, C4orf36, FAM90A4P, DPH5, CNKSR3, GOLGA8EP, ZNF716, RP11-294O2.1, AC110926.4, PNPLA1,
ZNF785, RP11-307A17.2, PROSER3, ATAD3B, HYAL4, NME6, SLC25A21, NUTM2B, PRDM15, AK9, FAM90A25P, SPAAR, AC156455.2, SPATA31A5, USP17L2, SNRNP35, ZNF8, CLN3, AC073065.3, RP11-74M13.4, TRIM49D1, DYNAP, MED18, RP11-820K3.3, CRPPA,
TFAP4, SPACA6, ARHGAP42P5, KCNG4, NBPF19, DLEU1, MYO15A, CTB-159G17.3, DHODH, SPATA31A7, XPNPEP3, CHAF1B, RAD51D, TRAV29DV5, ZBTB25, NPIPB11, SLC35E2A, PGBD4, RP11-44F14.1, DBF4B, LSM11, PCDHB1, PCDHGA6, OR4F3
